Relations of Homo sapiens GPLD1 in MSigDB transcription factor motif sets, through Pathway Commons

GPLD1 has its expression controlled by CEBPA; CEBPG; DBP; FOXA1; FOXO4; KAT2B; LMO2; MEF2A; NF1.